microRNA set: extracellular space (GO:0005615)
Species: Mus musculus
Database: miEAA, GO Annotations mature

microRNAs (2):
mmu-miR-146a-5p mmu-miR-155-5p
